microRNA set: GO0016820 hydrolase activity acting on acid anhydrides catalyzing transmembrane movement of substances
Species: Mus musculus
Database: miEAA, miRWalk GO mature

microRNAs (21):
mmu-miR-541-5p mmu-miR-9-5p mmu-miR-362-5p mmu-miR-324-3p mmu-miR-26a-5p mmu-miR-223-3p mmu-miR-297a-5p mmu-miR-758-3p mmu-miR-7b-5p mmu-miR-24-3p mmu-miR-19b-3p mmu-miR-30e-5p mmu-miR-425-5p mmu-miR-301b-3p mmu-miR-15a-5p mmu-miR-181a-5p mmu-miR-149-5p mmu-miR-190a-5p mmu-let-7b-5p mmu-miR-34b-5p mmu-miR-205-5p
